Relations of Homo sapiens ACTG1 in curated interaction databases, through Pathway Commons

ACTG1 interacts with AAR2 (BioGRID) [PMID 28515276]; AARS1 (HPRD) [PMID 16263121]; ABI1 (BioGRID) [PMID 35271311]; ABI2 (BioGRID) [PMID 35271311]; ABLIM1 (HPRD) [PMID 9245787]; ACADVL (HPRD) [PMID 16212417]; ACO2 (BioGRID) [PMID 27684187]; ACTA1 (BioGRID) [PMID 22863883, 35831314]; ACTB (IntAct/BioGRID/HPRD) [PMID 12470643, 16189514, 16212417, 21516116, 25416956, 25910212 and 6 more]; ACTBL2 (BioGRID) [PMID 22863883]; ACTC1 (BioGRID) [PMID 35271311]; ACTG2 (HPRD) [PMID 16212417]; ACTL6A (BioGRID) [PMID 35271311, 35831314]; ACTN1 (HPRD) [PMID 9535896, 16263121]; ACTN4 (HPRD) [PMID 16212417]; ACTR10 (BioGRID) [PMID 35271311]; ACTR1A (BioGRID) [PMID 35271311]; ACTR1B (BioGRID) [PMID 35271311]; ACTR2 (HPRD) [PMID 10781580]; ACTR3 (HPRD) [PMID 10781580]; ADARB1 (BioGRID) [PMID 32433965]; ADD1 (BioGRID) [PMID 35271311]; ADD3 (BioGRID) [PMID 35271311]; ADRB2 (BioGRID) [PMID 23798571]; AHCY (IntAct) [PMID 28877994].
ACTG1 interacts with AICDA (BioGRID) [PMID 23277564]; AIMP2 (BioGRID) [PMID 31792442]; ALAS1 (BioGRID) [PMID 35271311]; ALB (HPRD) [PMID 16212417]; ALDOA (HPRD) [PMID 16263121]; ANG (IntAct) [PMID 28777577]; ANLN (IntAct/BioGRID) [PMID 26496610]; ANP32B (HPRD) [PMID 16212417]; ANXA1 (IntAct) [PMID 23754495]; ANXA5 (HPRD) [PMID 10903505]; APOE (BioGRID) [PMID 21163940, 27684187]; ARCN1 (BioGRID) [PMID 35831314]; ARHGAP12 (BioGRID) [PMID 35271311]; ARHGAP24 (BioGRID) [PMID 36168627]; ARHGAP27 (BioGRID) [PMID 35271311]; ARHGAP32 (BioGRID) [PMID 35271311]; ARHGEF1 (IntAct) [PMID 19562802]; ARID1A (BioGRID) [PMID 35271311, 35831314]; ARID1B (BioGRID) [PMID 35271311, 35831314]; ARPC1B (BioGRID) [PMID 35271311]; ARPC2 (BioGRID) [PMID 35271311]; ARPC3 (BioGRID) [PMID 35271311]; ARPC5 (BioGRID) [PMID 35271311]; ARPC5L (BioGRID) [PMID 35271311]; ASXL1 (BioGRID) [PMID 36180891].
ACTG1 interacts with ASXL2 (BioGRID) [PMID 36180891]; ASXL3 (BioGRID) [PMID 36180891]; ATF7IP (BIND/IntAct/HPRD) [PMID 15231748]; ATP5F1B (BioGRID) [PMID 35831314]; BAIAP2 (BioGRID) [PMID 35271311]; BAIAP2L1 (BioGRID) [PMID 35271311]; BCAP31 (BioGRID/HPRD) [PMID 10958671, 12605685]; BCAR1 (IntAct) [PMID 28007913]; BCL7A (BioGRID) [PMID 35271311]; BCL7B (BioGRID) [PMID 35271311]; BCL7C (BioGRID) [PMID 35271311]; BGLT3 (BioGRID) [PMID 32347575]; BIN1 (BioGRID) [PMID 28893863]; BIRC3 (BioGRID) [PMID 30948266]; BMI1 (BioGRID) [PMID 24457600]; BRCA1 (BioGRID) [PMID 22990118]; BRD4 (BioGRID) [PMID 31239290]; BRK1 (BioGRID) [PMID 22863883, 35271311]; BTF3 (BioGRID) [PMID 33644029]; C1QBP (HPRD) [PMID 16212417]; CACNA1C (IntAct) [PMID 19562802]; CAD (BioGRID) [PMID 26344197]; CAP1 (BioGRID/HPRD) [PMID 8761950, 11950878, 35271311]; CAP2 (IntAct/BioGRID) [PMID 8761950, 25416956, 25910212, 32296183, 35271311]; CAPZA1 (BioGRID) [PMID 35271311].
ACTG1 interacts with CAPZA2 (IntAct/BioGRID) [PMID 26496610, 35271311]; CAPZA3 (HPRD) [PMID 12029070]; CAPZB (BioGRID) [PMID 35271311]; CBX3 (BioGRID) [PMID 35831314]; CCDC22 (IntAct/BioGRID) [PMID 25416956]; CCDC8 (BioGRID) [PMID 24711643]; CCN2 (HPRD) [PMID 12470643]; CCNF (BioGRID) [PMID 33729478, 36114006]; CCT2 (BioGRID) [PMID 35271311]; CCT3 (BioGRID) [PMID 35271311]; CCT4 (BioGRID) [PMID 35271311]; CCT5 (BioGRID) [PMID 35271311]; CCT6A (BioGRID) [PMID 35271311]; CCT7 (BioGRID) [PMID 35271311]; CCT8 (BioGRID) [PMID 35271311]; CDC37 (IntAct/BioGRID) [PMID 32296183]; CDH1 (BioGRID/HPRD) [PMID 9535896, 16212417]; CDK2 (IntAct/BioGRID) [PMID 26496610]; CDK7 (BioGRID) [PMID 36042349]; CDK9 (BioGRID) [PMID 26209609]; CDKN2A (IntAct/BioGRID) [PMID 17955473, 22863883]; CERS1 (BioGRID) [PMID 23160995]; CFL1 (IntAct/BioGRID/HPRD) [PMID 11950878, 16189514, 25416956, 32296183, 35271311]; CFL2 (IntAct/BioGRID/HPRD) [PMID 16189514, 25416956, 25910212, 32296183, 35271311]; CFTR (IntAct) [PMID 29924966, 36012204].
ACTG1 interacts with CHD3 (BioGRID) [PMID 28977666]; CHUK (IntAct) [PMID 14743216]; CKAP2 (BioGRID) [PMID 35271311]; CKAP5 (BioGRID) [PMID 35831314]; CLTC (BioGRID) [PMID 35831314]; CNBP (BioGRID) [PMID 35831314]; COBL (BioGRID) [PMID 35271311]; COBLL1 (BioGRID) [PMID 35271311]; COLEC10 (HPRD) [PMID 16236267]; CORO1B (BioGRID) [PMID 26344197]; CORO1C (BioGRID) [PMID 26344197]; COTL1 (BioGRID) [PMID 11297527]; CPNE3 (BioGRID) [PMID 35831314]; CPSF6 (BioGRID) [PMID 35831314]; CSNK1A1 (BioGRID) [PMID 27684187]; CTBP1 (IntAct) [PMID 31041561]; CTBP2 (IntAct/BioGRID) [PMID 21988832]; CTNNA1 (HPRD) [PMID 16212417]; CTNNB1 (BioGRID/HPRD) [PMID 16212417, 27684187]; CTNND1 (BioGRID) [PMID 12835311]; CTPS1 (BioGRID) [PMID 35831314]; CTTN (IntAct/BioGRID) [PMID 11231575, 28877994]; CUL4B (BioGRID) [PMID 35831314]; CYBB (HPRD) [PMID 16179592]; CYFIP1 (BioGRID) [PMID 35271311].
ACTG1 interacts with CYFIP2 (BioGRID) [PMID 35271311]; DBN1 (IntAct/BioGRID) [PMID 26496610]; DCTN1 (BioGRID) [PMID 35271311]; DCTN2 (BioGRID) [PMID 35271311]; DCTN3 (BioGRID) [PMID 35271311]; DCTN4 (BioGRID) [PMID 28718761, 35271311]; DCTN5 (BioGRID) [PMID 35271311]; DDRGK1 (BioGRID) [PMID 32807901]; DDX39B (BioGRID) [PMID 35973989]; DISC1 (IntAct/BioGRID) [PMID 17043677, 31413325]; DLG5 (BioGRID) [PMID 35271311]; DMAP1 (BioGRID) [PMID 20946988]; DNASE1 (HPRD) [PMID 11474115]; DOK2 (IntAct/BioGRID) [PMID 31980649]; DPF2 (BioGRID) [PMID 35271311]; DSTN (IntAct/BioGRID/HPRD) [PMID 8399167, 16189514, 25416956, 31515488, 32296183]; DUSP19 (IntAct/BioGRID) [PMID 27880917]; DUX4 (IntAct/BioGRID) [PMID 26816005]; DYNC1I2 (BioGRID) [PMID 35271311]; DYNC1LI1 (BioGRID) [PMID 35271311]; DYNLL1 (BioGRID/HPRD) [PMID 14760703]; E2F8 (BioGRID) [PMID 35831314]; EED (BioGRID) [PMID 24457600]; EEF1A1 (BioGRID) [PMID 26344197]; EEF1A2 (BioGRID) [PMID 26344197].
ACTG1 interacts with EEF2 (HPRD) [PMID 16263121]; EFTUD2 (BioGRID) [PMID 28515276]; EHHADH (IntAct/BioGRID) [PMID 25416956, 31515488]; EIF3F (BioGRID) [PMID 31527668]; EIF3H (HPRD) [PMID 16263121]; EIF3M (HPRD) [PMID 16263121]; EIF5A (IntAct) [PMID 19562802]; EIF6 (BioGRID/HPRD) [PMID 16169070]; ELK4 (IntAct/BioGRID) [PMID 31980649]; ENAH (BioGRID) [PMID 35271311]; EP400 (BioGRID) [PMID 35271311]; EPS8L1 (BioGRID) [PMID 14565974]; EPS8L2 (BioGRID) [PMID 14565974]; ERBB3 (BioGRID) [PMID 24189400]; ERRFI1 (BioGRID) [PMID 24189400]; ESR2 (BioGRID) [PMID 29509190]; EVL (BioGRID) [PMID 35271311]; EZH2 (BioGRID) [PMID 24457600]; FADD (IntAct/BioGRID) [PMID 30561431]; FAF1 (BioGRID) [PMID 28443643]; FAF2 (IntAct/BioGRID) [PMID 22119785]; FANCD2 (BioGRID) [PMID 31180492]; FASN (HPRD) [PMID 16263121]; FBXO25 (BioGRID) [PMID 20473970]; FBXO30 (BioGRID) [PMID 35271311].
ACTG1 interacts with FBXO6 (BioGRID) [PMID 22268729]; FDPS (BioGRID) [PMID 35831314]; FEZ1 (BioGRID) [PMID 12874605]; FGFR1 (BioGRID) [PMID 18022941]; FHIP1B (IntAct/BioGRID) [PMID 34882091]; FHOD1 (BioGRID/HPRD) [PMID 12665555, 14576350]; FKBP5 (BioGRID) [PMID 35831314]; FLII (BioGRID) [PMID 35271311]; FLNA (IntAct/BioGRID/HPRD) [PMID 16263121, 26496610]; FLNB (BioGRID) [PMID 35831314]; FMN2 (BioGRID) [PMID 35271311]; FMNL2 (BioGRID) [PMID 35271311]; FN1 (BioGRID) [PMID 23750785]; FNDC3A (BioGRID) [PMID 32963011]; FPR1 (HPRD) [PMID 8228254]; FXR1 (IntAct/BioGRID) [PMID 21653829]; G6PD (BioGRID) [PMID 35831314]; GAN (BioGRID) [PMID 26460568]; GAPDH (HPRD) [PMID 16263121]; GATAD2B (BioGRID) [PMID 35271311]; GCG (BioGRID) [PMID 30713523]; GIT2 (BioGRID) [PMID 21988832]; GMFB (BioGRID) [PMID 35271311]; GNAI2 (HPRD) [PMID 16263121]; GPD1 (BioGRID) [PMID 23160995].
ACTG1 interacts with GPHN (BioGRID) [PMID 35271311]; GRB2 (IntAct/BioGRID/HPRD) [PMID 10781580, 12577067, 24189400]; GSDME (BioGRID) [PMID 36411454]; GSN (IntAct/BioGRID/HPRD) [PMID 7849017, 27107014, 35271311]; GZMA (BioGRID) [PMID 19059912]; GZMK (BioGRID) [PMID 19059912]; H2AC20 (BioGRID) [PMID 23160995]; H2AZ1 (BioGRID) [PMID 23160995]; H3-3A (BioGRID) [PMID 23160995]; H3-3B (BioGRID) [PMID 23160995]; H3C1 (BioGRID) [PMID 26527279]; H3C10 (BioGRID) [PMID 26527279]; H3C11 (BioGRID) [PMID 26527279]; H3C12 (BioGRID) [PMID 26527279]; H3C2 (BioGRID) [PMID 26527279]; H3C3 (BioGRID) [PMID 26527279]; H3C4 (BioGRID) [PMID 26527279]; H3C6 (BioGRID) [PMID 26527279]; H3C7 (BioGRID) [PMID 26527279]; H3C8 (BioGRID) [PMID 26527279]; H4C1 (BioGRID) [PMID 23160995, 30804502]; H4C11 (BioGRID) [PMID 23160995, 30804502]; H4C12 (BioGRID) [PMID 23160995, 30804502]; H4C13 (BioGRID) [PMID 23160995, 30804502]; H4C14 (BioGRID) [PMID 23160995, 30804502].
ACTG1 interacts with H4C15 (BioGRID) [PMID 23160995, 30804502]; H4C16 (BioGRID) [PMID 23160995, 30804502]; H4C2 (BioGRID) [PMID 23160995, 30804502]; H4C3 (BioGRID) [PMID 23160995, 30804502]; H4C4 (BioGRID) [PMID 23160995, 30804502]; H4C5 (BioGRID) [PMID 23160995, 30804502]; H4C6 (BioGRID) [PMID 23160995, 30804502]; H4C8 (BioGRID) [PMID 23160995, 30804502]; H4C9 (BioGRID) [PMID 23160995, 30804502]; HACE1 (BioGRID) [PMID 24614889]; HDAC6 (BioGRID) [PMID 26643866]; HEXIM1 (BioGRID) [PMID 29845934]; HNRNPK (IntAct) [PMID 16518874]; HNRNPU (BioGRID) [PMID 35831314]; HOOK3 (BioGRID) [PMID 28718761]; HRAS (BioGRID) [PMID 30655611]; HSP90AA1 (BioGRID/HPRD) [PMID 16212417, 16263121]; HSP90AB1 (IntAct/BioGRID/HPRD) [PMID 16263121]; HSPA1A (HPRD) [PMID 16212417, 16263121]; HSPA1B (HPRD) [PMID 16212417, 16263121]; HSPA4 (BioGRID) [PMID 35831314]; HSPA5 (BioGRID/HPRD) [PMID 16212417, 24189400, 36042349]; HSPA8 (BioGRID) [PMID 35831314]; HSPA9 (HPRD) [PMID 16212417]; HSPB2 (IntAct/BioGRID) [PMID 26465331].
ACTG1 interacts with HSPD1 (HPRD) [PMID 16212417]; HSPH1 (HPRD) [PMID 8761950, 16263121]; HTRA1 (IntAct) [PMID 19562802]; HTT (IntAct/BioGRID) [PMID 25959826, 32814053]; IARS2 (HPRD) [PMID 16263121]; IGF2BP3 (BioGRID) [PMID 35031058]; IKBKB (IntAct) [PMID 14743216]; IKBKE (IntAct) [PMID 14743216]; IKBKG (IntAct/BioGRID) [PMID 14743216, 30561431]; IKZF1 (BioGRID) [PMID 35583604]; IKZF3 (BioGRID) [PMID 35583604]; ILF3 (BioGRID) [PMID 22751105, 35831314]; INF2 (BioGRID) [PMID 35271311]; INSIG1 (BioGRID) [PMID 32322062]; INSIG2 (BioGRID) [PMID 32322062]; IPO9 (BioGRID) [PMID 35831314]; IQGAP1 (IntAct/BioGRID) [PMID 9368021, 26496610]; ISG15 (BioGRID) [PMID 33024031]; ITGA4 (BioGRID) [PMID 22623428]; ITGB1 (IntAct) [PMID 19562802]; ITGB3BP (IntAct) [PMID 16169070]; KAT14 (BioGRID) [PMID 35271311]; KAT5 (BioGRID) [PMID 20946988]; KAT6A (BioGRID) [PMID 36180891]; KLC2 (BioGRID) [PMID 35831314].
ACTG1 interacts with KRAS (BioGRID) [PMID 27684187]; KRT1 (HPRD) [PMID 16212417]; KRT18 (HPRD) [PMID 16212417]; KRT8 (HPRD) [PMID 16212417]; KRT9 (HPRD) [PMID 16212417]; LARP7 (BioGRID) [PMID 29845934]; LARS1 (BioGRID) [PMID 27684187]; LDHA (HPRD) [PMID 16263121]; LGALS13 (HPRD) [PMID 15009185]; LGR4 (BioGRID) [PMID 24639526]; LHPP (BioGRID) [PMID 33948363]; LIG4 (BioGRID) [PMID 22990118]; LIMA1 (BioGRID) [PMID 26496610]; LINC00941 (BioGRID) [PMID 35977942]; LINC01554 (BioGRID) [PMID 30809309]; LMNA (HPRD) [PMID 16212417]; LRRFIP1 (BioGRID) [PMID 35271311]; LRRFIP2 (BioGRID) [PMID 35271311]; LRRK2 (IntAct/BioGRID) [PMID 20876399, 24725412, 31046837]; LSP1 (HPRD) [PMID 10925289]; MAGEA3 (BioGRID) [PMID 31267705]; MAP1A (HPRD) [PMID 7820861]; MAP1LC3B (BioGRID) [PMID 33545068]; MAP3K1 (IntAct) [PMID 14743216]; MAP3K14 (IntAct) [PMID 14743216].
ACTG1 interacts with MAP3K3 (IntAct) [PMID 14743216]; MAP3K4 (BioGRID) [PMID 35271311]; MAP3K7 (IntAct) [PMID 14743216]; MAPK6 (IntAct/BioGRID) [PMID 21900206]; MAPK7 (IntAct/BioGRID) [PMID 31980649]; MAPT (IntAct/BioGRID) [PMID 2115775, 19895707, 26269332, 29382714, 35063084]; MCM2 (BioGRID) [PMID 25963833]; MCPH1 (BioGRID) [PMID 29150431]; MDH1 (HPRD) [PMID 16263121]; MDK (BioGRID) [PMID 10772929]; MEPCE (BioGRID) [PMID 17643375, 29845934]; MLH1 (IntAct/BioGRID) [PMID 20706999]; MNS1 (BioGRID) [PMID 35271311]; MORF4L1 (BioGRID) [PMID 17573780]; MORF4L2 (BioGRID) [PMID 17573780]; MRFAP1 (BioGRID) [PMID 35271311]; MRGBP (BioGRID) [PMID 17573780]; MRTFA (BioGRID) [PMID 35271311]; MRTFB (BioGRID) [PMID 35271311]; MTFR1 (BioGRID) [PMID 35271311]; MTFR2 (BioGRID) [PMID 35271311]; MTHFD1 (HPRD) [PMID 16263121]; MYC (IntAct/BioGRID) [PMID 21150319, 27107014, 36424410]; MYG1 (HPRD) [PMID 16263121]; MYH9 (IntAct/BioGRID/HPRD) [PMID 16263121, 26496610].
ACTG1 interacts with MYO18A (IntAct/BioGRID) [PMID 26496610]; MYO19 (IntAct/BioGRID) [PMID 26496610]; MYO1A (HPRD) [PMID 11474115]; MYO1C (IntAct/BioGRID) [PMID 26496610]; MYO5C (IntAct/BioGRID) [PMID 26496610]; MYO9B (BioGRID) [PMID 35271311]; MYOC (BioGRID) [PMID 16289162]; NANS (HPRD) [PMID 16263121]; NAPA (IntAct) [PMID 28877994]; NAPG (IntAct) [PMID 28877994]; NBR1 (BioGRID) [PMID 33545068]; NCBP3 (IntAct) [PMID 32960270]; NCF1 (HPRD) [PMID 15759055]; NCKAP1 (BioGRID) [PMID 26344197, 35271311]; NCKIPSD (BioGRID) [PMID 35271311]; NCL (BioGRID) [PMID 35831314]; NDRG1 (IntAct/BioGRID/HPRD) [PMID 17220478]; NDUFAF8 (BioGRID) [PMID 28162770]; NEK4 (IntAct/BioGRID) [PMID 25798074]; NFKBIA (IntAct) [PMID 14743216]; NFKBIB (IntAct) [PMID 14743216]; NHSL3 (BioGRID) [PMID 35271311]; NIPSNAP2 (HPRD) [PMID 16212417]; NPM1 (BioGRID) [PMID 34079125]; NR3C1 (BioGRID) [PMID 35124280].
ACTG1 interacts with NR3C2 (HPRD) [PMID 8612804]; NTAQ1 (IntAct/BioGRID) [PMID 25416956, 31515488, 32296183]; NUMA1 (HPRD) [PMID 16263121]; NUPR1 (BioGRID) [PMID 32780723]; OCRL (IntAct) [PMID 25107275]; OPTN (BioGRID) [PMID 33545068]; PACSIN2 (BioGRID) [PMID 35271311]; PAFAH1B1 (BioGRID) [PMID 35271311]; PAICS (BioGRID) [PMID 35831314]; PCBP1 (BioGRID) [PMID 35831314]; PDCL3 (BioGRID) [PMID 35271311]; PDLIM7 (IntAct/BioGRID) [PMID 26496610]; PEPD (BioGRID) [PMID 35831314]; PFN1 (BioGRID) [PMID 35271311, 35831314]; PFN2 (IntAct/BioGRID/HPRD) [PMID 16169070, 35271311]; PGK1 (HPRD) [PMID 16263121]; PGR (IntAct) [PMID 33846359]; PHACTR2 (BioGRID) [PMID 35271311]; PHACTR4 (BioGRID) [PMID 35271311]; PHGDH (IntAct) [PMID 28877994]; PIP4K2C (BioGRID) [PMID 35831314]; PIPOX (HPRD) [PMID 16212417]; PKM (HPRD) [PMID 16263121]; PLD1 (BioGRID/HPRD) [PMID 12388543]; PLEC (HPRD) [PMID 9808630].
ACTG1 interacts with PLEKHA4 (BioGRID) [PMID 31091453]; PLEKHA7 (IntAct) [PMID 28877994]; PLG (BIND) [PMID 15746964]; PML (BioGRID) [PMID 34795231]; POLR2E (HPRD) [PMID 16212417]; POTEE (BioGRID) [PMID 35271311]; POU5F1 (BioGRID) [PMID 21151833]; PPP1CB (IntAct/BioGRID) [PMID 26496610]; PPP1CC (IntAct/BioGRID) [PMID 21382349, 26496610]; PPP1R9A (HPRD) [PMID 9362513]; PPP5C (BioGRID) [PMID 29141220]; PRKCA (IntAct/BioGRID) [PMID 31980649]; PRKDC (HPRD) [PMID 16263121]; PRKN (IntAct/BioGRID) [PMID 25959826, 35256949]; PRPF8 (BioGRID) [PMID 28515276]; PRR11 (BioGRID) [PMID 35271311]; PRSS23 (IntAct/BioGRID/HPRD) [PMID 16169070]; PSAT1 (HPRD) [PMID 16263121]; PSEN2 (BioGRID) [PMID 21163940]; PSMA3 (BioGRID) [PMID 30009671]; PSMB5 (HPRD) [PMID 16263121]; PSMD14 (BioGRID) [PMID 30745168]; PTPN12 (IntAct/BioGRID) [PMID 31980649]; PTPRO (IntAct/HPRD) [PMID 16169070]; PTPRR (IntAct/BioGRID) [PMID 31980649].
ACTG1 interacts with PXK (BioGRID) [PMID 35271311]; PXN (BIND) [PMID 15163412]; PYGB (BioGRID) [PMID 35831314]; RABGAP1 (BioGRID) [PMID 35831314]; RAN (BioGRID) [PMID 26344197]; RARA (BioGRID) [PMID 34079125]; RASA1 (IntAct/BioGRID) [PMID 31980649]; RBM15 (BioGRID) [PMID 35271311]; RBMX (BioGRID) [PMID 35831314]; RBX1 (BioGRID) [PMID 12481031]; RC3H1 (BioGRID) [PMID 26170170, 30209976]; RC3H2 (BioGRID) [PMID 30209976]; REL (IntAct) [PMID 14743216]; RELA (IntAct) [PMID 14743216]; RELB (IntAct) [PMID 14743216]; RHOBTB2 (BioGRID) [PMID 31871319]; RIGI (BioGRID) [PMID 32513696]; RIN3 (BioGRID) [PMID 32552912]; RIOK1 (BioGRID) [PMID 21081503]; RIPK1 (IntAct) [PMID 14743216]; RIPK2 (IntAct) [PMID 14743216]; RIPK3 (IntAct) [PMID 14743216]; RNF113A (BioGRID) [PMID 35819319]; RNF2 (BioGRID) [PMID 24457600]; RNF208 (BioGRID) [PMID 31862882].
ACTG1 interacts with RPL5 (HPRD) [PMID 16263121]; RPL7 (HPRD) [PMID 16263121]; RPLP0 (HPRD) [PMID 16263121]; RPN1 (IntAct) [PMID 28877994]; RPRD1B (IntAct) [PMID 28877994]; RPS3A (HPRD) [PMID 16263121]; RPS4X (HPRD) [PMID 16263121]; RPS6 (HPRD) [PMID 16263121]; RPS6KA5 (IntAct/BioGRID) [PMID 21900206]; RPS6KB2 (BioGRID) [PMID 25324306]; RPSA (IntAct/HPRD) [PMID 16263121, 28877994]; RRAGC (BioGRID) [PMID 35831314]; RRBP1 (IntAct) [PMID 28877994]; RSPRY1 (IntAct) [PMID 28877994]; RUFY1 (BioGRID) [PMID 36282215]; RUVBL1 (BioGRID) [PMID 17643375, 26344197]; RUVBL2 (BioGRID) [PMID 17643375, 26344197]; SAFB (IntAct) [PMID 28877994]; SCIN (BioGRID/HPRD) [PMID 1331119, 35271311]; SDC4 (IntAct) [PMID 28877994]; SEC13 (IntAct) [PMID 28877994]; SEC23A (IntAct) [PMID 28877994]; SEC23B (IntAct) [PMID 28877994]; SEC24C (IntAct) [PMID 28877994]; SEH1L (IntAct) [PMID 28877994].
ACTG1 interacts with SEMA7A (IntAct) [PMID 28877994]; SEPHS1 (IntAct) [PMID 28877994]; SEPTIN2 (IntAct) [PMID 28877994]; SEPTIN6 (IntAct) [PMID 19562802]; SEPTIN7 (IntAct) [PMID 28877994]; SERF2 (HPRD) [PMID 16263121]; SERPINH1 (IntAct) [PMID 28877994]; SET (IntAct/HPRD) [PMID 16212417, 28877994]; SETD1A (IntAct) [PMID 28877994]; SF1 (IntAct) [PMID 28877994]; SFN (BioGRID) [PMID 17361185, 35831314]; SFPQ (IntAct) [PMID 28877994]; SGF29 (IntAct/BioGRID) [PMID 20850016, 28877994]; SGTA (IntAct) [PMID 28877994]; SH3BGRL (IntAct/BioGRID) [PMID 31980649]; SH3GL1 (IntAct) [PMID 28877994]; SH3GL2 (IntAct/BioGRID/HPRD) [PMID 16169070]; SH3KBP1 (IntAct) [PMID 28877994]; SHC1 (BioGRID) [PMID 24189400]; SHKBP1 (IntAct) [PMID 28877994]; SIPA1L3 (IntAct) [PMID 28877994]; SLBP (IntAct) [PMID 28877994]; SLFN11 (BioGRID) [PMID 33536335]; SMARCA2 (BioGRID) [PMID 35831314]; SMARCA4 (BioGRID) [PMID 35271311, 35831314].
ACTG1 interacts with SMARCB1 (BioGRID) [PMID 35271311, 35831314]; SMARCC1 (BioGRID) [PMID 35271311, 35831314]; SMARCC2 (BioGRID) [PMID 35271311, 35831314]; SMARCD1 (BioGRID) [PMID 35271311]; SMARCD2 (BioGRID) [PMID 35271311]; SMARCE1 (BioGRID) [PMID 35271311, 35831314]; SMC2 (BioGRID) [PMID 35271311]; SMN1 (IntAct) [PMID 28877994]; SMN2 (IntAct) [PMID 28877994]; SMTN (IntAct) [PMID 28877994]; SNAP25 (IntAct) [PMID 19562802]; SNCA (BioGRID) [PMID 18614564]; SNRNP70 (IntAct) [PMID 28877994]; SNW1 (IntAct) [PMID 28877994]; SNX9 (IntAct) [PMID 28877994]; SORBS1 (IntAct) [PMID 28877994]; SORBS2 (IntAct) [PMID 28877994]; SP1 (BioGRID) [PMID 22266860]; SPATS2L (BioGRID) [PMID 35271311]; SPHK1 (IntAct) [PMID 25216046]; SPINT1 (IntAct) [PMID 28877994]; SPIRE1 (BioGRID) [PMID 35271311]; SPIRE2 (BioGRID) [PMID 35271311]; SPOP (BioGRID) [PMID 32905556]; SPRTN (BioGRID) [PMID 33567341].
ACTG1 interacts with SPTAN1 (IntAct/BioGRID/HPRD) [PMID 16263121, 28877994, 35271311]; SPTBN1 (IntAct/BioGRID) [PMID 28877994, 35271311]; SQSTM1 (IntAct/BioGRID) [PMID 28877994, 33545068]; SRC (IntAct) [PMID 28877994]; SRCAP (BioGRID) [PMID 35271311]; SRPK2 (BioGRID) [PMID 26167880]; SRRM2 (IntAct) [PMID 28877994]; SRRT (IntAct) [PMID 28877994]; SS18 (BioGRID) [PMID 35271311]; SSR1 (IntAct) [PMID 28877994]; SSX2 (BioGRID) [PMID 35271311]; SSX2B (BioGRID) [PMID 35271311]; ST3GAL3 (IntAct/BioGRID/HPRD) [PMID 16169070]; STAT1 (IntAct) [PMID 26966684]; STOM (BioGRID) [PMID 35271311]; STOML2 (IntAct) [PMID 28877994]; STON2 (IntAct) [PMID 28877994]; SUZ12 (BioGRID) [PMID 24457600]; SVBP (IntAct) [PMID 19562802]; TAB2 (IntAct) [PMID 14743216]; TACC3 (IntAct) [PMID 19562802]; TANK (IntAct/BioGRID) [PMID 30561431]; TCP1 (BioGRID/HPRD) [PMID 16263121, 35271311]; TFG (BioGRID/HPRD) [PMID 16212417, 35831314]; TGFB1 (BioGRID) [PMID 27684187].
ACTG1 interacts with TGM2 (HPRD) [PMID 16212417]; TLR9 (BioGRID) [PMID 30277474]; TMEM11 (BioGRID) [PMID 35271311]; TMOD1 (BioGRID) [PMID 35271311]; TMOD2 (BioGRID) [PMID 35271311]; TMSB4X (BioGRID/HPRD) [PMID 8617195, 15163409]; TMSB4Y (HPRD) [PMID 8416954]; TNFRSF1A (IntAct) [PMID 14743216]; TNFRSF1B (IntAct) [PMID 14743216]; TNIK (IntAct/BioGRID) [PMID 17043677, 31413325]; TOLLIP (BioGRID) [PMID 33545068]; TOP3B (BioGRID) [PMID 34329467]; TOPBP1 (BioGRID) [PMID 24239288]; TP53 (BioGRID) [PMID 32807901]; TPM3 (HPRD) [PMID 16263121]; TPR (BioGRID) [PMID 35831314]; TRADD (IntAct) [PMID 14743216]; TRAF1 (IntAct) [PMID 14743216]; TRAF2 (IntAct/BioGRID) [PMID 14743216, 25241761, 30561431]; TRAF3IP1 (IntAct/BioGRID) [PMID 20391533]; TRAF6 (IntAct) [PMID 14743216]; TRIM67 (BioGRID) [PMID 36215168]; TSGA10 (BioGRID) [PMID 20797700]; TUBA8 (BioGRID) [PMID 25416956]; TUBB2B (BioGRID) [PMID 35831314].
ACTG1 interacts with TUBGCP4 (BioGRID) [PMID 35271311]; TWF1 (BioGRID) [PMID 35271311]; TWF2 (BioGRID) [PMID 35271311]; UBA1 (HPRD) [PMID 16263121]; UBASH3B (BioGRID) [PMID 24189400]; UBE2O (BioGRID) [PMID 36273042]; UBE2Q2 (BioGRID) [PMID 16300736]; UBL4A (BioGRID) [PMID 23246001]; UCHL3 (BioGRID) [PMID 30559450]; UCHL5 (BioGRID) [PMID 21800051]; UFL1 (BioGRID) [PMID 32807901]; USP14 (BioGRID) [PMID 30425250]; USP5 (BioGRID) [PMID 35831314]; VASP (IntAct/BioGRID/HPRD) [PMID 12372613, 25241761, 35271311]; VCL (BIND/IntAct/BioGRID/HPRD) [PMID 9535896, 15163412, 26496610]; VCP (BioGRID) [PMID 35831314]; VIL1 (HPRD) [PMID 3510866]; VIM (BioGRID) [PMID 23160995]; WASF1 (BIND/BioGRID/HPRD) [PMID 10970852, 35271311]; WASF2 (BioGRID) [PMID 35271311]; WASF3 (BioGRID) [PMID 35271311]; WASHC1 (BioGRID) [PMID 35271311]; WASHC2A (BioGRID) [PMID 35271311]; WASHC3 (BioGRID) [PMID 35271311]; WASL (BioGRID/HPRD) [PMID 10781580, 22847007, 35271311].
ACTG1 interacts with WDR1 (BioGRID) [PMID 35271311]; WDR44 (BioGRID) [PMID 35271311]; WDR5 (BioGRID) [PMID 33022573]; WDR76 (BioGRID) [PMID 31353912]; WEE2-AS1 (BioGRID) [PMID 36123327]; WHAMM (BioGRID) [PMID 35271311]; WIPF1 (BioGRID) [PMID 11331876]; WIPF2 (BioGRID) [PMID 35271311]; WIPF3 (BioGRID) [PMID 35271311]; WWP2 (BioGRID) [PMID 31048545]; XPO1 (HPRD) [PMID 16263121]; XRCC5 (HPRD) [PMID 16212417]; YARS1 (BioGRID) [PMID 26344197]; YWHAB (BioGRID) [PMID 35831314]; YWHAQ (BioGRID) [PMID 20618440]; YWHAZ (IntAct/BioGRID) [PMID 20618440, 35831314]; ZBTB18 (IntAct) [PMID 35800763]; ZC3H18 (IntAct/BioGRID) [PMID 29298432]; ZNF585A (BioGRID) [PMID 26496610]; ZNF598 (BioGRID) [PMID 28685749]; ZRANB1 (BioGRID) [PMID 35944360].
ACTG1 is in a complex with ACTB (CORUM) [PMID 11078522, 12470643]; ACTL6A (CORUM) [PMID 11078522]; ACTL6B (CORUM) [PMID 11078522]; ARID1A (CORUM) [PMID 11078522]; ARID1B (CORUM) [PMID 11078522]; CCN2 (CORUM) [PMID 12470643]; CLTC (CORUM) [PMID 9463375]; HSPA8 (CORUM) [PMID 9463375]; PFN1 (CORUM) [PMID 9463375]; SMARCA2 (CORUM) [PMID 11078522]; SMARCA4 (CORUM) [PMID 11078522]; SMARCB1 (CORUM) [PMID 11078522]; SMARCC1 (CORUM) [PMID 11078522]; SMARCC2 (CORUM) [PMID 11078522]; SMARCD1 (CORUM) [PMID 11078522]; SMARCE1 (CORUM) [PMID 11078522]; TUBB2B (CORUM) [PMID 9463375]; VCP (CORUM) [PMID 9463375].